Compound: BIMATOPROST
Species: Homo sapiens
Database: Probes & Drugs

Targets (5):
- PTGFR (prostaglandin F receptor): agonist; biochemical pActivity 5.3; drug target
- PTGER3 (prostaglandin E receptor 3): agonist
- PTGER1 (prostaglandin E receptor 1): agonist
- AKR1C3 (aldo-keto reductase family 1 member C3): biochemical pActivity 5.3
- ABCB11 (ATP binding cassette subfamily B member 11): cellular pActivity 4.39
